microRNA set: DBT
Species: Homo sapiens
Database: miEAA, NPInter mature

microRNAs (6):
- hsa-miR-542-3p
- hsa-miR-92a-1-5p
- hsa-miR-324-3p
- hsa-miR-374a-3p
- hsa-miR-192-3p
- hsa-miR-215-5p
